Organism: Mus musculus
Source: Alliance of Genome Resources curated wild-type expression
Aspect: anatomical structure

Genes expressed here (10):
- Gpr26 (G protein-coupled receptor 26): (TS28, RNA in situ) PMID:17363172
- Kit (Kit proto-oncogene receptor tyrosine kinase): (TS28, RNA in situ) PMID:1811937
- Npy1r (neuropeptide Y receptor Y1): (TS28, RNA in situ) PMID:9722158
- Plxna1 (plexin A1): (TS27, RNA in situ) PMID:11241833
- Plxna2 (plexin A2): (TS27, RNA in situ) PMID:11241833
- Plxna3 (plexin A3): (TS27, RNA in situ) PMID:11241833
- Slc1a2 (solute carrier family 1 (glial high affinity glutamate transporter), member 2): (TS27, RNA in situ) PMID:8601800; (TS28, RNA in situ) PMID:8601800
- Slc1a3 (solute carrier family 1 (glial high affinity glutamate transporter), member 3): (TS28, RNA in situ) PMID:8601800; (TS27, RNA in situ) PMID:8601800
- Slc29a4 (solute carrier family 29 (nucleoside transporters), member 4): (TS28, immunohistochemistry) PMID:17408864
- Trio (triple functional domain (PTPRF interacting)): (TS27, RNA in situ) PMID:30177526

Structure: presubiculum
Identifier: EMAPA:35703
Parent terms: part of retrohippocampal cortex
